Organism: Homo sapiens
Source: CellMarker 2.0
Tissue: Skin
Condition: Epithelioid sarcoma-like (pseudomyogenic) hemangioendothelioma

Marker genes (2):
- ERG (ETS transcription factor ERG): review (PMID 31685962)
- PECAM1 (platelet and endothelial cell adhesion molecule 1): reported as CD31; review (PMID 31685962)

Cell type: Vascular cell, Skin, Epithelioid sarcoma-like (pseudomyogenic) hemangioendothelioma
Papers: Cutaneous soft tissue tumors: diagnostically disorienting epithelioid tumors that are not epithelial, and other perplexing mesenchymal lesions. Modern pathology : an official journal of the United States and Canadian Academy 2019 (PMID 31685962)
